Organism: Homo sapiens
Source: Harmonizome dataset HuGE Navigator Gene-Phenotype Associations
Set type: phenotype
Association: gene-phenotype associations by automated GWAS curation
Measurement: genetic association by text-mining

Genes (15):
NR3C1, CNR1, APOE, IL6, DRD2, MTNR1B, ABCG2, CYP3A5, ABCB1, IL6R, SLC6A3, DRD3, SOAT1, CXCL8, COMT

Set: Delirium
